Organism: Homo sapiens
Source: Harmonizome dataset HMDB Metabolites of Enzymes
Set type: metabolite
Association: protein-metabolite associations by manual literature curation
Measurement: association by literature curation

Genes (10):
GABRA3, GRIK2, CYP3A4, GABRA4, GABRA5, GABRA1, GABRA2, CYP2C19, GRIA2, GABRA6

Gene list: Pentobarbital
A member of the class of barbiturates, the structure of which is that of barbituric acid substituted at C-5 by ethyl and sec-pentyl groups. (Chemical Entities of Biological Interest Ontology, CHEBI_7983)
Link: http://www.hmdb.ca/metabolites/HMDB14457
